Organism: Xenopus tropicalis
Source: Alliance of Genome Resources disease annotations
Evidence codes: IEA electronic annotation

Associated genes (1):
- dlg4 (discs, large homolog 4): implicated via orthology, IEA based on DLG4 (Hsa)

Disease: autosomal dominant intellectual developmental disorder 62
An autosomal dominant intellectual developmental disorder that has material basis in caused by heterozygous mutation in the DLG4 gene on chromosome 17p13.
Identifier: DOID:0061035
Synonyms: autosomal dominant mental retardation 62; DLG4-RELATED SYNAPTOPATHY; intellectual developmental disorder 62; MRD62
Parent terms: is a autosomal dominant intellectual developmental disorder
